microRNA set: RBM22
Species: Homo sapiens
Database: miEAA, miRTarBase mature

microRNAs (37):
hsa-miR-4491, hsa-miR-4683, hsa-miR-3923, hsa-miR-508-5p, hsa-miR-3178, hsa-miR-297, hsa-miR-7847-3p, hsa-miR-7703, hsa-miR-620, hsa-miR-4657, hsa-miR-4793-3p, hsa-miR-4252, hsa-miR-299-3p, hsa-miR-4284, hsa-miR-4495, hsa-miR-6512-3p, hsa-miR-1278, hsa-miR-486-5p, hsa-miR-223-5p, hsa-miR-6499-5p, hsa-miR-24-3p, hsa-miR-542-3p, hsa-miR-511-3p, hsa-miR-101-5p, hsa-miR-6720-5p,
hsa-miR-483-3p, hsa-miR-5093, hsa-miR-155-5p, hsa-miR-766-3p, hsa-miR-567, hsa-miR-580-5p, hsa-miR-1227-3p, hsa-miR-4743-5p, hsa-miR-3924, hsa-miR-6849-3p, hsa-let-7b-5p, hsa-miR-1270
